Organism: Mus musculus
Source: miEAA, miRPathDB WikiPathways mature

microRNAs (7):
mmu-miR-129b-5p, mmu-miR-133a-5p, mmu-miR-146a-5p, mmu-miR-1929-5p, mmu-miR-34a-3p, mmu-miR-6951-3p, mmu-miR-7116-3p

microRNA set: Notch Signaling Pathway
